Organism: Homo sapiens
Source: miEAA, NPInter mature

microRNAs (8):
- hsa-miR-378a-3p
- hsa-miR-345-5p
- hsa-miR-1306-3p
- hsa-miR-4500
- hsa-miR-196b-3p
- hsa-miR-106b-3p
- hsa-miR-4458
- hsa-miR-30d-3p

microRNA set: COPE
